Phaeodactylum tricornutum: curated Gene Ontology annotations
Source: UniProt-GOA
Evidence codes: IDA direct assay

plasma membrane (cellular component, GO:0005886)
- ptSLC4-2 (Bicarbonate transporter-like transmembrane domain-containing protein): part of, IDA PMID:23297242
